# phosphodiesterase I activity

Organism: Gallus gallus
Source: Gene Ontology annotations
Aspect: molecular function
Evidence codes: IBA biological aspect of ancestor; IEA electronic annotation

Catalysis of the sequential hydrolytic removal of 5'-nucleotides from the 3'-hydroxy termini of 3'-hydroxy-terminated oligonucleotides.

Genes annotated directly (4):
- ENPP1 (ectonucleotide pyrophosphatase/phosphodiesterase 1): enables, IEA; IBA
- ENPP2 (ectonucleotide pyrophosphatase/phosphodiesterase 2): enables, IBA
- ENPP3 (ectonucleotide pyrophosphatase/phosphodiesterase 3): enables, IEA
- FAN1 (FANCD2/FANCI-associated nuclease 1): enables, IEA

Identifier: GO:0004528
Parent terms: is a exonuclease activity; is a phosphoric diester hydrolase activity
